Cell type: Naive CD8+ T cell, Spleen
Species: Mus musculus
Database: CellMarker 2.0
Papers: TCF-1-Centered Transcriptional Network Drives an Effector versus Exhausted CD8 T Cell-Fate Decision. Immunity 2019 (PMID 31606264)
Tissue: Spleen
Condition: normal

Marker genes (6):
- Tcf7 (transcription factor 7, T cell specific): experiment (PMID 31606264)
- Sell (selectin, lymphocyte): experiment (PMID 31606264)
- Ccr7 (C-C motif chemokine receptor 7): experiment (PMID 31606264)
- Lef1 (lymphoid enhancer binding factor 1): experiment (PMID 31606264)
- Bcl2 (B cell leukemia/lymphoma 2): experiment (PMID 31606264)
- Il7r (interleukin 7 receptor): experiment (PMID 31606264)
